Organism: Homo sapiens
Source: miEAA, miRTarBase mature

microRNAs (51):
hsa-let-7b-5p, hsa-let-7c-5p, hsa-let-7d-5p, hsa-let-7f-5p, hsa-let-7g-5p, hsa-miR-101-3p, hsa-miR-128-3p, hsa-miR-1283, hsa-miR-130a-3p, hsa-miR-1343-3p, hsa-miR-135b-5p, hsa-miR-140-5p, hsa-miR-142-3p, hsa-miR-181a-5p, hsa-miR-181c-5p, hsa-miR-199a-5p, hsa-miR-202-5p, hsa-miR-204-3p, hsa-miR-204-5p, hsa-miR-20a-5p, hsa-miR-216a-3p, hsa-miR-27a-3p, hsa-miR-27b-3p, hsa-miR-3153, hsa-miR-3156-5p,
hsa-miR-3529-5p, hsa-miR-3681-3p, hsa-miR-376c-3p, hsa-miR-379-5p, hsa-miR-3927-3p, hsa-miR-4480, hsa-miR-4643, hsa-miR-4646-5p, hsa-miR-466, hsa-miR-4668-5p, hsa-miR-4789-3p, hsa-miR-490-3p, hsa-miR-6733-5p, hsa-miR-6739-5p, hsa-miR-6742-3p, hsa-miR-6783-3p, hsa-miR-6795-3p, hsa-miR-6826-3p, hsa-miR-6831-5p, hsa-miR-6852-5p, hsa-miR-6887-3p, hsa-miR-6888-3p, hsa-miR-8063, hsa-miR-8083, hsa-miR-939-3p,
hsa-miR-98-5p

microRNA set: TGFBR1
